Organism: Mus musculus
Source: miEAA, miRWalk GO mature

microRNAs (4):
- mmu-miR-181a-5p
- mmu-miR-24-3p
- mmu-miR-340-5p
- mmu-miR-34b-5p

microRNA set: GO0046626 regulation of insulin receptor signaling pathway
